Organism: Homo sapiens
Source: HGNC gene groups

Members (12):
RPP14, RMRP, RMP24, RPP38, POP1, POP4, RMP64, POP7, RPP40, RPP30, POP5, RPP25

Gene group: RNase MRP complex subunits
Human RNase MRP is a ribonucleoprotein (RNP) enzyme that processes precursor rRNA (pre-rRNA) at ITS1 site 2 and may have additional activities. References: PMID:38336296, PMID:39974906, PMID:40413743.
Identifier: HGNC group 3375
